carboxy-lyase activity
Drosophila melanogaster, Gene Ontology annotations

Catalysis of the nonhydrolytic addition or removal of a carboxyl group to or from a compound.

Identifier: GO:0016831
Synonyms: decarboxylase activity
Parent terms: is a carbon-carbon lyase activity
Child terms with annotated genes: adenosylmethionine decarboxylase activity (1); aromatic-L-amino-acid decarboxylase activity (1); aspartate 1-decarboxylase activity (1); diphosphomevalonate decarboxylase activity (1); glutamate decarboxylase activity (2); histidine decarboxylase activity (1); ornithine decarboxylase activity (2); orotidine-5'-phosphate decarboxylase activity (1); phosphatidylserine decarboxylase activity (1); phosphoenolpyruvate carboxykinase activity (2); phosphopantothenoylcysteine decarboxylase activity (1); phosphoribosylaminoimidazole carboxylase activity (1); sulfinoalanine decarboxylase activity (1); tyrosine decarboxylase activity (2); uroporphyrinogen decarboxylase activity (1); gamma-glutamyl carboxylase activity (1); oxaloacetate decarboxylase activity (1); UDP-glucuronate decarboxylase activity (1); 3,4-dihydroxyphenylacetaldehyde synthase activity (1); 4-hydroxy-3-methoxy-5-polyprenylbenzoate decarboxylase activity (1)
Aspect: molecular function
Evidence codes: IBA biological aspect of ancestor; IEA electronic annotation

Genes annotated directly (4):
- b (black): enables, IBA
- CG5618 (uncharacterized protein): enables, IBA
- Tdc1 (Tyrosine decarboxylase 1): enables, IEA; IBA
- Tdc2 (Tyrosine decarboxylase 2): enables, IEA; IBA

Genes annotated directly: enables, IEA (6):
- amd (alpha methyl dopa-resistant)
- Coq4 (Coenzyme Q4)
- Ddc (Dopa decarboxylase)
- Gad1 (Glutamic acid decarboxylase 1)
- Hdc (Histidine decarboxylase)
- Mvd (Mevalonate diphosphate decarboxylase)

Further genes annotated to more specific terms (13):
Ppcdc, Odc1, Urod, Uxs, CG5793, Pisd, GC, Paics, Pepck2, r-l, SamDC, Pepck1, Odc2
